Organism: Homo sapiens
Source: Harmonizome dataset HMDB Metabolites of Enzymes
Set type: metabolite
Association: protein-metabolite associations by manual literature curation
Measurement: association by literature curation

Genes (34):
APOA5, MOGAT2, PNPLA4, PNPLA3, LIPF, PLB1, CPT1A, LPL, LIPG, CES1, CPT2, MOGAT1, MTTP, CD36, CETP, APOA4, APOB, PNLIPRP2, P4HB, MOGAT3, CEL, DGAT2, PNLIP, APOE, CPT1B,
APOC3, LIPE, MGLL, SLC27A1, DGAT1, PNLIPRP1, APOA1, LIPC, LIPA

Gene set: TG(22:0/18:1(9Z)/20:3n6)
Link: http://www.hmdb.ca/metabolites/HMDB46519
